PD217252
Homo sapiens, Probes & Drugs

Targets (4):
- CA1 (carbonic anhydrase 1): biochemical pActivity 6.09
- CA12 (carbonic anhydrase 12): biochemical pActivity 7.31
- CA2 (carbonic anhydrase 2): biochemical pActivity 7.5
- CA9 (carbonic anhydrase 9): biochemical pActivity 8.06
